Organism: Homo sapiens
Source: miEAA, miRTarBase mature

microRNAs (16):
hsa-miR-101-3p hsa-miR-200a-3p hsa-miR-2052 hsa-miR-3180-5p hsa-miR-338-3p hsa-miR-4328 hsa-miR-4530 hsa-miR-4645-3p hsa-miR-5186 hsa-miR-548u hsa-miR-582-5p hsa-miR-6512-3p hsa-miR-6720-5p hsa-miR-7161-5p hsa-miR-8055 hsa-miR-887-3p

microRNA set: MNX1
